bub1-bub3 complex
Nakaseomyces glabratus CBS 138, Gene Ontology annotations

Protein complex that associates with the kinetochores.

Identifier: GO:1990298
Parent terms: is a protein-containing complex
Aspect: cellular component
Evidence codes: IEA electronic annotation

Genes annotated directly (1):
- CAGL0I08899g: part of, IEA
